# hsa-mir-1258

Organism: Homo sapiens
Source: miRecords validated targets

Validated targets (1):
- HPSE (heparanase): PMID 21266359
